Signature: Leukemia_Winter07_116genes
Species: Homo sapiens
Database: GeneSigDB
Description: Table S1. Genomic classifiers with diverse biological roles
Tissue: Leukemia
Study organism: Human
Platform: affy_U133Plus2
Source paper: PMID 17495134, TableS11

Genes (97):
- SHISA2 (shisa family member 2)
- LYN (LYN proto-oncogene, Src family tyrosine kinase)
- SAC3D1 (SAC3 domain containing 1)
- PMM1 (phosphomannomutase 1)
- TMEM14A (transmembrane protein 14A)
- CD8A (CD8 subunit alpha)
- RASGRP1 (RAS guanyl releasing protein 1)
- TMT1A (thiol methyltransferase 1A)
- SUCLG2 (succinate-CoA ligase GDP-forming subunit beta)
- MYH10 (myosin heavy chain 10)
- CBX1 (chromobox 1)
- LEF1 (lymphoid enhancer binding factor 1)
- SMC4 (structural maintenance of chromosomes 4)
- CCDC167 (coiled-coil domain containing 167)
- CYTL1 (cytokine like 1)
- CENPM (centromere protein M)
- RPA3 (replication protein A3)
- UBE2C (ubiquitin conjugating enzyme E2 C)
- PKIA (cAMP-dependent protein kinase inhibitor alpha)
- EPB41L2 (erythrocyte membrane protein band 4.1 like 2)
- KIF14 (kinesin family member 14)
- CEP128 (centrosomal protein 128)
- CCNB2 (cyclin B2)
- FLT3 (fms related receptor tyrosine kinase 3)
- DYNC2I2 (dynein 2 intermediate chain 2)
- CHI3L2 (chitinase 3 like 2)
- CDCA3 (cell division cycle associated 3)
- HELLS (helicase, lymphoid specific)
- AC093673.5
- CENPW (centromere protein W)
- PNKD (PNKD metallo-beta-lactamase domain containing)
- CDCA7 (cell division cycle associated 7)
- PARD3 (par-3 family cell polarity regulator)
- ZNF165 (zinc finger protein 165)
- OXCT1 (3-oxoacid CoA-transferase 1)
- TNFRSF18 (TNF receptor superfamily member 18)
- RPL39L (ribosomal protein L39 like)
- TJP2 (tight junction protein 2)
- BIRC5 (baculoviral IAP repeat containing 5)
- ANXA2 (annexin A2)
- RRM2 (ribonucleotide reductase regulatory subunit M2)
- ZWINT (ZW10 interacting kinetochore protein)
- NSMCE1 (NSE1 component of SMC5/6 complex)
- CDC25A (cell division cycle 25A)
- CENPN (centromere protein N)
- HMGB2 (high mobility group box 2)
- AP001171.1
- P2RX1 (purinergic receptor P2X 1)
- MGLL (monoglyceride lipase)
- CTSW (cathepsin W)
- TFPI (tissue factor pathway inhibitor)
- IGF2BP2 (insulin like growth factor 2 mRNA binding protein 2)
- CD34 (CD34 molecule)
- GPRASP2 (G protein-coupled receptor associated sorting protein 2)
- FES (FES proto-oncogene, tyrosine kinase)
- HMGB3 (high mobility group box 3)
- PBK (PDZ binding kinase)
- LAT (linker for activation of T cells)
- LATS2 (large tumor suppressor kinase 2)
- MBOAT7 (membrane bound acylglycerophosphatidylinositol O-acyltransferase MBOAT7)
- DENND2D (DENN domain containing 2D)
- CDKN3 (cyclin dependent kinase inhibitor 3)
- FLOT1 (flotillin 1)
- HSH2D (hematopoietic SH2 domain containing)
- KIF23 (kinesin family member 23)
- AURKB (aurora kinase B)
- SH3RF1 (SH3 domain containing ring finger 1)
- ASPM (assembly factor for spindle microtubules)
- SPTLC2 (serine palmitoyltransferase long chain base subunit 2)
- TENT5A (terminal nucleotidyltransferase 5A)
- PHGDH (phosphoglycerate dehydrogenase)
- HK2 (hexokinase 2)
- FBXO5 (F-box protein 5)
- MCUB (mitochondrial calcium uniporter dominant negative subunit beta)
- CDK1 (cyclin dependent kinase 1)
- NUF2 (NUF2 component of NDC80 kinetochore complex)
- TMSB15B (thymosin beta 15B)
- DPYSL2 (dihydropyrimidinase like 2)
- IL23A (interleukin 23 subunit alpha)
- COL24A1 (collagen type XXIV alpha 1 chain)
- CCDC34 (coiled-coil domain containing 34)
- FHL1 (four and a half LIM domains 1)
- ALDH1A2 (aldehyde dehydrogenase 1 family member A2)
- FNDC3B (fibronectin type III domain containing 3B)
- GINS2 (GINS complex subunit 2)
- TIPIN (TIMELESS interacting protein)
- TGFB1 (transforming growth factor beta 1)
- IL4R (interleukin 4 receptor)
- AQP3 (aquaporin 3 (Gill blood group))
- CLIP2 (CAP-Gly domain containing linker protein 2)
- TMSB15A (thymosin beta 15A)
- E2F7 (E2F transcription factor 7)
- CCND2 (cyclin D2)
- MKI67 (marker of proliferation Ki-67)
- HNRNPLL (heterogeneous nuclear ribonucleoprotein L like)
- C1QTNF4 (C1q and TNF related 4)
- CD2 (CD2 molecule)
